Organism: Homo sapiens
Source: Harmonizome dataset GO Biological Process Annotations 2025
Set type: biological process
Association: gene-biological process associations from curated gene annotations
Measurement: association by literature curation

Genes (9):
- CCR2 (C-C motif chemokine receptor 2)
- CD300A (CD300a molecule)
- CD84 (CD84 molecule)
- CEACAM1 (CEA cell adhesion molecule 1)
- FCGR2B (Fc gamma receptor IIb)
- HLA-F (major histocompatibility complex, class I, F)
- LGALS9 (galectin 9)
- NCKAP1L (NCK associated protein 1 like)
- SPI1 (Spi-1 proto-oncogene)

Gene set: negative regulation of leukocyte degranulation
Any process that stops, prevents, or reduces the rate of leukocyte degranulation. (Gene Ontology, GO_0043301)
Link: http://amigo.geneontology.org/amigo/term/GO:0043301
